# ZNF671 (zinc finger protein 671)

Organism: Homo sapiens
Source: ChEA3, Enrichr query co-occurrence library
Content: the 300 genes that most often appear with the factor in gene lists submitted for enrichment analysis

Co-occurring genes (297):
EGR1 ZSCAN18 LRIG1 ZIK1 NCOA3 ZNF154 SMIM29 ITM2C COLEC11 HOOK2 CADPS2 TXNIP DDIT4 CELSR1 BHLHE40 THBS1 VCAN GDF15 PDPK1 SATB1 TP53INP1 PTP4A3 DLEC1 OSER1 DOCK10
FOS DPYSL2 TCF7L2 KLF4 SOCS2 ZNF135 ZNF586 BCL11A IFIT2 ZNF418 BTG2 ID3 PXDN FGFR1 ZNF132 ZNF667 ZNF419 ID2 IFIT1 ZNF211 MRTFA CXCL10 HHAT TSC22D3 MX1
DDR2 ZNF606 AFF3 PDE4B PKN1 PLPPR3 RIPOR2 ICAM1 AURKB FBXO32 ZNF549 CXCR4 JUN TADA2A ZNF772 IRF7 DUSP5 ZNF302 SH2D3C NIBAN1 YPEL3 CYFIP2 XAF1 PTGER4 BCL6
ISG20 FGD3 ZNF528 ZNF776 ZNF256 ZNF439 SLC43A2 HECA CD38 CRISPLD2 ZNF331 JUNB BCL2 SGK1 GAS7 KCTD12 ARHGAP42 FANCA FN1 BMF VSIG2 IFFO1 FYN ABCB1 ZNF134
ATF3 MELTF IKZF1 C3 ZNF773 ZNF544 ZNF610 PCDHGA5 SESN1 ZNF329 PRKCB PIGU MXD4 GNG7 SELENOP GBP2 DDIT3 IRF1 NEURL1 PCED1B CXCL12 TRIM22 ZNF493 RCSD1 NR4A2
DHX8 BST2 BTG1 PIK3IP1 SOX4 PCK2 ZNF551 SERPINF1 BCL3 PBXIP1 UBA7 RSAD2 DUSP12 ADRB2 TMT1A POLR1B CPA4 TENT5C MAN1C1 ADM SORBS2 IL7R FILIP1L SLC8A1 HHEX
RASSF2 ID1 CITED2 HFE PLK2 ST6GAL1 TRANK1 PITRM1 CXCL8 ZNF615 FMO4 ST3GAL5 IRS2 AKAP12 ARID5B DUSP6 FRAT1 GADD45B SERPINB8 SLC7A11 TNFSF10 MLF2 YPEL2 TRIB2 NEDD9
GNG2 PCDH9 PARP14 ZNF844 CDKN1A TOX TAGLN POPDC1 EVL CIRBP GFI1 TM6SF1 ATP2B4 RGS2 CCND2 ZFP82 HMOX1 ETS1 ARHGEF6 H2AC6 ZNF14 ZNF274 EPB41L3 VSIR ACKR3
TGM2 ASNS MXD1 CHST15 BIRC3 FLI1 PCDHB16 SLFN5 ARHGEF3 EDNRB MYC CYP1B1 NREP DEPP1 TGFB2 APBB1IP BACH2 SYTL2 RAB37 KCNMA1 IRF9 MATN2 ZNF792 IFI16 NR3C1
PBX1 VIM LEF1 LPAR1 TRAF3 CPAMD8 PEG10 POLR1G DUSP4 SLC7A5 PRDM1 SOX9 PDE4D CALCOCO1 ANXA1 IFIT3 ZNF226 CD37 PRNP IFI44 TNFRSF14 AUTS2 MAP4K1 KLF2 PPM1M
SASH1 STC2 FZD2 RHOB KLF6 NFIL3 FEM1C ZNF91 ZNF471 SAMD9 CTDSP2 SLC2A3 H2BC12 H1-2 GHR CBX7 AMIGO2 PMAIP1 KLF9 SERPINI1 GPNMB CHAC1 NDRG4 SYNE1 SPOCK2
LRRN3 LAMP3 LGALSL TLE4 PPP1R3C IFI6 ATOSA PMEPA1 CD40 TRIM2 KIT BHLHE41 TSHZ3 CCL2 WARS1 ZNF608 ZNF416 ZNF93 RGL1 CHEK2 SRGAP3 RUNX1
